Organism: Homo sapiens
Source: miEAA, miRBase Cluster precursor

microRNAs (5):
- hsa-mir-23b
- hsa-mir-24-1
- hsa-mir-27b
- hsa-mir-3074
- hsa-mir-6081

microRNA set: chr9 95065350 95086088
